Organism: Rattus norvegicus
Source: Gene Ontology annotations
Aspect: molecular function
Evidence codes: IBA biological aspect of ancestor; IDA direct assay; IEA electronic annotation; ISO sequence orthology; ISS sequence or structural similarity

Genes annotated directly (3):
- Gnrhr: enables, IDA PMID:12050161
- Ghsr: enables, IDA (has input Gnaq; part of phospholipase C-activating G protein-coupled receptor signaling pathway) PMID:25605885; ISS; IEA; ISO
- Ghrhr: enables, IDA PMID:11814616; IDA PMID:12161265; IBA; IEA; 1 more

GO term: growth hormone-releasing hormone receptor activity
Combining with growth hormone-releasing hormone to initiate a change in cell activity.
Identifier: GO:0016520
Parent terms: is a G protein-coupled receptor activity
